Organism: Homo sapiens
Source: CellMarker 2.0
Tissue: Undefined
Condition: normal

Marker genes (11):
- FABP7 (fatty acid binding protein 7): reported as BLBP; company (PMID )
- GFAP (glial fibrillary acidic protein): company (PMID )
- HES1 (hes family bHLH transcription factor 1): company (PMID )
- HES5 (hes family bHLH transcription factor 5): company (PMID )
- N-cadherin: company (PMID )
- Nestin: company (PMID )
- PAX6 (paired box 6): company (PMID )
- SLC1A3 (solute carrier family 1 member 3): reported as GLAST; company (PMID )
- SOX2 (SRY-box transcription factor 2): company (PMID )
- TNC (tenascin C): company (PMID )
- Vimentin: company (PMID )

Cell type: Radial glial cell, Undefined
Cell Ontology: CL:0000681
